Organism: Homo sapiens
Source: miEAA, miRPathDB GO Biological process mature

microRNAs (9):
- hsa-miR-128-3p
- hsa-miR-144-3p
- hsa-miR-146a-5p
- hsa-miR-181a-5p
- hsa-miR-199a-5p
- hsa-miR-200c-3p
- hsa-miR-422a
- hsa-miR-574-3p
- hsa-miR-6761-3p

microRNA set: ventricular cardiac muscle tissue morphogenesis
